# abnormal emotion/affect behavior

Organism: Mus musculus (genes given as human orthologs)
Source: Harmonizome dataset MPO Gene-Phenotype Associations
Set type: phenotype
Association: gene-phenotype associations from phenotyping studies of knockout mice
Measurement: association by various assays depending on phenotype

An abnormality of emotional behaviour. (Human Phenotype Ontology, HP_0100851)

Genes (422):
GCNT4, MECP2, DRD2, HPRT1, TPH2, NOS1, SLITRK1, SLC4A10, EPM2AIP1, NPY, VIM, LPAR5, CRHBP, SLC12A6, ARC, GABBR2, HTR1B, KCNJ11, NOS3, ADRA1B, NPY2R, SLC9A1, DRD1, FZD3, ATXN3,
TDO2, RIC1, CYP19A1, GRIN2A, CHD6, TAC1, CDKL5, HRH3, DHRS4, ZDHHC8, S100A1, SCN8A, SRR, FOLH1, RASD2, PTGER1, SERPINA6, HYDIN, PRKCZ, KDM8, ARX, PTGFRN, IL1R1, ADCYAP1R1, APP,
GRN, GRIA1, CACNA1B, SYTL1, LYPD1, NR2E1, SP4, GRID2, SMPD1, HTT, ANKRD11, SLC6A2, RGS14, ATP13A2, GRIK2, LAMA2, TRMT1L, CREM, IDS, DISC1, GABRA1, HDC, SSTR2, PCDH17, ELFN1,
HCRTR1, CPLX2, CERS1, ATP6V1B1, STX1A, PTPRA, LRRC7, AKAP5, ZEB1, SEPTIN5, ATF7, DYNC1LI1, S100A10, ADCY8, PFN2, AVPR1A, DDC, TBX1, CACNA2D3, TNF, KCNB2, ATP1A2, ARAF, STUB1, IFNGR1,
SFRP2, SRGAP3, LSAMP, SESN3, PCSK1N, DGCR8, ERCC2, NTAN1, TRPV1, SOCS7, SLC18A2, CELF6, SLITRK5, MAS1, CER1, APOE, MC5R, CAV1, PLA2G6, DRD3, HTR5A, EFNA3, CHRNA4, OPRL1, POMC,
ABCD4, MYO7A, UBE3A, MKKS, COMT, NTRK2, DRD4, IGF2BP1, ST8SIA2, EGR1, MYG1, MCHR1, KALRN, AAAS, SLC6A3, NT5E, GM2A, GPR19, GRM3, SIRPA, ULK2, MAGED1, TACR3, LRP5, CACNA1E,
UCHL1, KIRREL3, ARHGEF6, CBLIF, SHANK3, GDI1, FSHR, PTGS2, TRIB2, GPR26, CASP6, MAPK8IP2, CLCN6, FAM3D, TNFAIP1, L1CAM, GRIN2B, ASPNAT, ZNF175, MC2R, ASAH1, MYSM1, PPARGC1A, FOS, NPEPPS,
SERPINI1, QKI, BBS2, TUBA1A, PAWR, SYN3, CANX, RAI1, CSGALNACT1, CKMT1A, NAGLU, OPHN1, OTC, SYN2, CRHR2, RLN3, TACR1, GNAL, NPY1R, FEV, SIGMAR1, MDK, ADGRL3, UCN, ARSG,
ARF4, OXTR, NPAS4, CBX7, NIPAL3, NFASC, PRKN, FRZB, CD47, NDUFS4, XBP1, GRIA4, LRRN1, CDH23, NR4A2, HNF4G, RNF103, TPGS1, NENF, OXT, USP46, RIC8A, OPRM1, CSMD1, CNR1,
SPRED1, FOXP2, MYBPC3, SNAP25, CACNA1C, PDE1B, NPAS3, SLC2A3, NLGN3, CERS6, P2RX5, GAD2, ADCYAP1, ESR2, SYNGAP1, CRHR1, UBR1, CAMK4, ASPA, ARHGEF9, INS, MAN2B1, FMR1, PITX3, RALBP1,
KCNH1, SLC6A1, CHRNA7, ZIC2, GRIA2, B4GALT5, RGS4, BACE1, LRRTM1, PPT1, TMEM43, GNAS, AFM, FKBP5, AVPR1B, GNG2, GRM2, CTNS, EMC10, KCNH5, SETD1A, APBA2, PLAUR, IFT122, MED18,
CHRD, SHANK2, CLOCK, ATP1A3, MPST, GRIN3B, PRSS12, GRIN1, P2RX7, TRPC5, GPR83, ADORA1, FGFBP3, HTR2A, CHL1, ADRA2C, NPY4R, MAOA, ADORA2A, TNC, GABRD, ATP1A1, TOM1L2, SV2C, FYN,
LRTOMT, NDST3, KCNC2, GSTA3, ADGRB2, ABL2, RGS7, AGTR2, FABP7, CYB561, HRH1, GIT1, MARCHF9, ZMIZ2, CLCN3, ADCY7, TSN, GRM8, CKB, EN2, PENK, NCOR1, ABCA2, MAP6, HTR2C,
HTR1A, HCRTR2, PDYN, TP73, GBX1, OPRD1, PTPRG, NAV2, WFS1, PTCH1, MAP1B, BBS1, RYR3, ESR1, CDK5R1, ESPN, PBX3, DLGAP3, MMP24, IL6, TRHR, HTR4, DLG4, RTN4R, DUSP1,
KIF13A, SLC17A7, SLC6A4, GABRG2, HMX3, GTF2I, NOTCH3, CYP7A1, HCN1, HSD17B4, BBS4, RORB, PRKCG, TLR3, VDR, EYA3, STON2, SH3KBP1, PLAT, VAMP7, ATXN1, IFNG, SLC17A5, ATAT1, CAMK2A,
DCDC2, CNIH1, SHANK1, CPEB3, ALS2, GABRB3, DST, B3GALT2, TRPC2, MAPT, FXR2, ERC2, CADPS2, PDLIM5, CACNB4, BDNF, ELMOD1, GABBR1, KCNIP3, CCKBR, OPA1, PEX5L, PSAP, THRA, CHRNB2,
GRM1, WASF1, CHST1, SYNPO, GJB6, PTPRF, RGS2, CHST3, EHMT1, IDUA, B3GNT2, PTK7, PDE10A, SYN1, HIPK2, HCN2, GTF2IRD1, CSK, CLU, SPPL3, GSK3B, MAP2

Link: http://www.informatics.jax.org/searches/Phat.cgi?id=MP:0002572
